Organism: Candida tropicalis MYA-3404
Source: Gene Ontology annotations
Aspect: biological process
Evidence codes: IEA electronic annotation

Genes annotated directly (3):
- DAC1 (Dac1p): acts upstream of or within, IEA
- HXK1 (hexokinase 1): acts upstream of or within, IEA
- NAG1 (Nag1p): acts upstream of or within, IEA

GO term: N-acetylglucosamine catabolic process
The chemical reactions and pathways resulting in the breakdown of N-acetylglucosamine. The D isomer is a common structural unit of glycoproteins in plants, bacteria and animals; it is often the terminal sugar of an oligosaccharide group of a glycoprotein.
Identifier: GO:0006046
Synonyms: N-acetylglucosamine breakdown; N-acetylglucosamine catabolism; N-acetylglucosamine degradation
Parent terms: is a N-acetylglucosamine metabolic process; is a glucosamine-containing compound catabolic process
